# osteoclast development (GO:0036035)

Organism: Rattus norvegicus
Source: miEAA, GO Annotations indirect mature

microRNAs (1):
rno-miR-139-5p
